ZFAT (Homo sapiens): relations recorded in curated interaction databases

ZFAT interacts with ATF2 (BIND) [PMID 15546613]; CENPB (IntAct/BioGRID) [PMID 36162510]; CHUK (BIND) [PMID 15808510]; CTNNB1 (BIND) [PMID 15592430]; DAXX (IntAct/BioGRID) [PMID 36162510]; E2F1 (BIND) [PMID 11799067, 15706352]; E2F2 (BIND) [PMID 15706352]; E2F3 (BIND) [PMID 15706352]; E2F4 (BIND) [PMID 11799067, 15525513, 15706352, 15782160]; ERBB2 (BIND) [PMID 15380516]; ESR1 (BIND) [PMID 15808510]; FUBP1 (BIND) [PMID 15502847]; H4C1 (BIND) [PMID 15765097]; H4C11 (BIND) [PMID 15765097]; H4C12 (BIND) [PMID 15765097]; H4C13 (BIND) [PMID 15765097]; H4C14 (BIND) [PMID 15765097]; H4C15 (BIND) [PMID 15765097]; H4C16 (BIND) [PMID 15765097]; H4C2 (BIND) [PMID 15765097]; H4C3 (BIND) [PMID 15765097]; H4C4 (BIND) [PMID 15765097]; H4C5 (BIND) [PMID 15765097]; H4C6 (BIND) [PMID 15765097]; H4C8 (BIND) [PMID 15765097].
ZFAT interacts with H4C9 (BIND) [PMID 15765097]; HDAC1 (BIND) [PMID 15674334]; HSPB1 (IntAct/BioGRID) [PMID 25277244]; IFI35 (BIND) [PMID 15380516]; JUN (BIND) [PMID 15546613]; KIF20A (BioGRID) [PMID 31586073]; MYC (BIND) [PMID 15856024]; NCOA3 (BIND) [PMID 15808510]; NFATC2 (BIND) [PMID 15897878]; ORC2 (BIND) [PMID 15910003]; POLR2A (BIND) [PMID 15808510, 15899964]; PRKCD (BIND) [PMID 12805378]; RARA (BIND) [PMID 12805378]; RBL2 (BIND) [PMID 15525513]; REST (BIND) [PMID 15035981]; SMARCA4 (BIND) [PMID 15035981]; SMARCC2 (BIND) [PMID 15035981]; SP1 (BIND) [PMID 15674334]; TAF1 (BIND) [PMID 15899964]; TCF7L2 (BIND) [PMID 16007074]; TP53 (BIND) [PMID 14623878, 15607964, 15674334]; TULP3 (IntAct/BioGRID) [PMID 23414517]; VIRMA (BioGRID) [PMID 29507755]; XRCC5 (BIND) [PMID 15910003]; YY1AP1 (BioGRID) [PMID 21988832].
ZFAT interacts with ZBTB17 (BIND) [PMID 15856024]; ZNF236 (BIND) [PMID 15897878].